Compounds and their targets, Probes & Drugs
Organism: Homo sapiens

PD191769: SCN9A (biochemical pActivity 5.63)
PD189526: SCN9A (biochemical pActivity 5.64)
PD189577: SCN9A (biochemical pActivity 5.64)
PD190882: SCN9A (biochemical pActivity 5.64)
PD191150: SCN9A (biochemical pActivity 5.64)
PD191379: SCN9A (biochemical pActivity 5.64)
PD191380: SCN9A (biochemical pActivity 5.64)
PD191490: SCN9A (biochemical pActivity 5.64)
PD190496: SCN9A (biochemical pActivity 5.64; cellular pActivity 5.64)
PD190298: SCN9A (biochemical pActivity 5.64; cellular pActivity 5.64); SCN5A (biochemical pActivity 5.64; cellular pActivity 5.64)
PD191149: SCN9A (biochemical pActivity 5.65)
PD189545: SCN9A (biochemical pActivity 5.66)
PD190741: SCN9A (biochemical pActivity 5.66)
PD190878: SCN9A (biochemical pActivity 5.66)
PD190879: SCN9A (biochemical pActivity 5.66)
PD190881: SCN9A (biochemical pActivity 5.66)
PD191019: SCN9A (biochemical pActivity 5.66)
PD191147: SCN9A (biochemical pActivity 5.66)
PD191148: SCN9A (biochemical pActivity 5.66)
PD191484: SCN9A (biochemical pActivity 5.66)
PD189455: SCN9A (biochemical pActivity 5.66; cellular pActivity 5.66)
PD189587: SCN9A (biochemical pActivity 5.66; cellular pActivity 5.66)
PD181603: SCN9A (biochemical pActivity 5.67)
PD189197: SCN9A (biochemical pActivity 5.67)
PD189222: SCN9A (biochemical pActivity 5.67; cellular pActivity 5.67)
PD189567: SCN9A (biochemical pActivity 5.68)
PD189573: SCN9A (biochemical pActivity 5.68)
PD190641: SCN9A (biochemical pActivity 5.68)
PD191145: SCN9A (biochemical pActivity 5.68)
PD191160: SCN9A (biochemical pActivity 5.68)
PD191161: SCN9A (biochemical pActivity 5.68)
PD192250: SCN9A (biochemical pActivity 5.68; cellular pActivity 5.68)
PD189720: SCN9A (biochemical pActivity 5.68; cellular pActivity 5.68); KCNH2 (cellular pActivity 4.51)
PD190889: SCN9A (biochemical pActivity 5.69)
PD190890: SCN9A (biochemical pActivity 5.69)
PD190891: SCN9A (biochemical pActivity 5.69)
PD192315: SCN9A (biochemical pActivity 5.6; cellular pActivity 5.59)
PD189834: SCN9A (biochemical pActivity 5.6; cellular pActivity 5.6)
PD190071: SCN9A (biochemical pActivity 5.6; cellular pActivity 5.6)
PD190145: SCN9A (biochemical pActivity 5.6; cellular pActivity 5.6)
